GO term: positive regulation of CD8-positive, alpha-beta T cell extravasation
Species: Macaca mulatta
Database: Gene Ontology annotations
Description: Any process that activates or increases the frequency, rate or extent of CD8-positive, alpha-beta T cell extravasation.
Identifier: GO:2000451
Parent terms: is a positive regulation of T cell extravasation; is a regulation of CD8-positive, alpha-beta T cell extravasation
Regulates: positively regulates CD8-positive, alpha-beta T cell extravasation
Child terms with annotated genes: positive regulation of CD8-positive, alpha-beta cytotoxic T cell extravasation (1)
Aspect: biological process
Evidence codes: IEA electronic annotation

Genes annotated directly (1):
- CCR2 (C-C motif chemokine receptor 2): involved in, IEA

Further genes annotated to more specific terms (1):
- FADD (Fas associated via death domain)
